# hsa-miR-19b-3p (part 2 of 3)

Organism: Homo sapiens
Source: DIANA-TarBase v9

Targets supported by HITS-CLIP, continued:
NOL9, NOLC1, NOMO1, NOMO2, NOMO3, NOP16, NOP9, NOS1AP, NOSTRIN, NOTCH1, NOVA1, NOVA2, NPAS2, NPC1, NPHP3-ACAD11, NPHP4, NPNT, NPR1, NPTXR, NPY, NPY5R, NR1D2, NR1H4, NR2C1, NR2F2,
NR4A3, NRAP, NRARP, NRBP2, NRCAM, NRG3, NRIP2, NRK, NRN1, NRXN1, NRXN2, NRXN3, NSDHL, NSF, NSG1, NSL1, NSMCE4A, NSMF, NSUN2, NSUN4, NT5C1A, NT5C2, NT5DC1, NT5DC3, NTAQ1,
NTN4, NTNG1, NTRK2, NTRK3, NUAK1, NUBPL, NUDCD2, NUDT1, NUDT11, NUDT16, NUDT3, NUDT4B, NUDT6, NUMA1, NUMB, NUMBL, NUP107, NUP188, NUP210L, NUP214, NUP37, NUP43, NUP85, NUP88, NWD2,
NXPE3, NYAP1, NYAP2, NYNRIN, OAT, OBI1, OCIAD2, OCLN, ODF2L, ODR4, OGDH, OGDHL, OGFOD1, OGFOD3, OGT, OLA1, OLFM1, OLFM2, OLFM3, OLFML2A, OPA1, OPA3, OPCML, OPLAH, OPRK1,
OPRL1, OPTN, OR2L13, OR5B2, ORC3, ORC4, ORC5, ORMDL1, ORMDL2, ORMDL3, OSBPL11, OSBPL1A, OSBPL3, OSBPL8, OSER1, OSGIN2, OSMR, OSTC, OSTF1, OSTM1, OTUD5, OTUD7A, OTULIN, OVCA2, OVOL1,
OXCT1, OXNAD1, P2RX5-TAX1BP3, P2RX7, P2RY1, P2RY12, P2RY6, P3H2, P3H4, P3R3URF-PIK3R3, P4HA1, P4HB, P4HTM, PAAF1, PABIR1, PABPC1L2A, PABPC4, PACS1, PACSIN2, PACSIN3, PADI2, PAG1, PAIP1, PAIP2, PAIP2B,
PAK1, PAK3, PAK5, PAK6, PALMD, PALS2, PAM, PAM16, PAN2, PANX1, PAPOLG, PAPPA, PAPSS1, PAPSS2, PAQR3, PAQR5, PAQR6, PARD3, PARD3B, PARD6G, PARG, PARL, PARM1, PARP12, PARP4,
PARP8, PARP9, PATJ, PAX6, PAXBP1, PBDC1, PBLD, PBRM1, PBX2, PBXIP1, PC, PCBP1, PCBP2, PCCA, PCCB, PCDH11X, PCDH20, PCDH9, PCDHA1, PCDHA10, PCDHA11, PCDHA12, PCDHA13, PCDHA2, PCDHA3,
PCDHA4, PCDHA6, PCDHA7, PCDHA8, PCDHAC1, PCDHAC2, PCDHB11, PCDHB12, PCDHB13, PCDHB16, PCDHB4, PCDHGA1, PCDHGA10, PCDHGA11, PCDHGA12, PCDHGA2, PCDHGA3, PCDHGA4, PCDHGA5, PCDHGA6, PCDHGA7, PCDHGA8, PCDHGA9, PCDHGB1, PCDHGB2,
PCDHGB3, PCDHGB4, PCDHGB5, PCDHGB7, PCDHGC3, PCDHGC4, PCDHGC5, PCF11, PCK1, PCLO, PCMTD1, PCNP, PCNT, PCOLCE, PCOLCE2, PCP4, PCSK1, PCSK2, PCSK5, PCYOX1L, PCYT1B, PDAP1, PDCD10, PDCD11, PDCD2L,
PDCD4, PDCD6, PDE1A, PDE1B, PDE1C, PDE2A, PDE4DIP, PDE7B, PDE8B, PDF, PDGFA, PDGFB, PDGFC, PDGFD, PDHX, PDIA5, PDK1, PDK3, PDK4, PDLIM1, PDLIM5, PDLIM7, PDSS1, PDXDC1, PDXK,
PDXP, PDZD2, PDZRN3, PEAK1, PECAM1, PEG3, PELI2, PELP1, PEMT, PENK, PER3, PET117, PEX10, PEX16, PEX2, PEX3, PEX39, PEX6, PFDN5, PFKFB2, PFKFB4, PFKP, PGAM2, PGAP1, PGAP4,
PGBD2, PGBD5, PGD, PGM1, PGM2, PGM3, PGM5, PGR, PGRMC1, PGRMC2, PHACTR2, PHC1, PHC2, PHETA2, PHF2, PHF20, PHF20L1, PHF21A, PHF23, PHGDH, PHKA1, PHKB, PHKG1, PHLDA2, PHLDB1,
PHLDB2, PHLPP1, PHRF1, PHYHIPL, PI4KB, PIANP, PIAS2, PIBF1, PIERCE1, PIEZO2, PIGB, PIGBOS1, PIGK, PIGL, PIGN, PIGU, PIGV, PIGX, PIGY, PIK3C2B, PIK3C3, PIK3CA, PIK3IP1, PIK3R1, PIK3R2,
PIK3R4, PIM2, PIM3, PINK1, PINX1, PIP4K2B, PIP5K1B, PIP5K1C, PIR, PITPNA, PITPNB, PITPNC1, PITPNM2, PITPNM3, PJA1, PKD1, PKD2, PKHD1, PKIA, PKMYT1, PKP1, PKP2, PKP4, PLA2G4B, PLA2R1,
PLAA, PLAC8, PLAGL1, PLAT, PLAUR, PLCB1, PLCD3, PLCE1, PLCG1, PLCG2, PLCXD3, PLD1, PLD3, PLD5, PLEKHA7, PLEKHB1, PLEKHG1, PLEKHG2, PLEKHG3, PLIN5, PLK3, PLLP, PLOD2, PLP1, PLPBP,
PLPP4, PLPP6, PLPPR1, PLPPR2, PLPPR3, PLPPR4, PLPPR5, PLRG1, PLS1, PLS3, PLSCR1, PLSCR3, PLSCR4, PLVAP, PLXDC1, PLXDC2, PLXNA2, PLXNB1, PLXNB2, PM20D2, PMP2, PMPCB, PNLIP, PNMA1, PNMA8C,
PNO1, PNPLA2, PNPT1, PNRC2, PODXL, POFUT3, POLA1, POLB, POLDIP3, POLE2, POLG, POLG2, POLH, POLK, POLR1E, POLR2B, POLR2C, POLR2D, POLR2G, POLR3A, POLR3B, POLR3GL, POLR3H, POM121C, POMGNT1,
POP1, POPDC1, POPDC3, POR, POT1, POU3F3, POU3F4, POU6F2, PPA1, PPAT, PPFIA1, PPFIA2, PPFIA3, PPFIBP2, PPHLN1, PPID, PPIG, PPIL4, PPIP5K2, PPM1D, PPM1F, PPM1H, PPM1L, PPME1, PPP1R11,
PPP1R12B, PPP1R13B, PPP1R13L, PPP1R14A, PPP1R14C, PPP1R16B, PPP1R21, PPP1R3D, PPP1R3E, PPP1R3F, PPP1R7, PPP1R8, PPP2CB, PPP2R2B, PPP2R3C, PPP4R3B, PPP4R4, PPP6C, PPWD1, PRAF2, PRDM10, PRDM15, PRDM16, PRDM5, PRDM8,
PRDX1, PREB, PREP, PREPL, PREX2, PRICKLE1, PRIM1, PRIM2, PRKAA2, PRKACA, PRKAG2, PRKAR1B, PRKAR2A, PRKAR2B, PRKCA, PRKCB, PRKCZ, PRKD3, PRKG1, PRKG2, PRLR, PRMT2, PRMT3, PRMT6, PRMT8,
PRMT9, PROKR2, PRORP, PROS1, PROX1, PRPF38B, PRPF39, PRPS2, PRPSAP2, PRR36, PRR5L, PRR7, PRRC2B, PRRG1, PRRG3, PRRT1, PRRT2, PRRX1, PRSS12, PRSS16, PRSS23, PRTN3, PRUNE1, PRXL2A, PRXL2C,
PSD, PSD3, PSD4, PSKH1, PSMA1, PSMA5, PSMB8, PSMB9, PSMC5, PSMC6, PSMD14, PSMD3, PSMD4, PSMD5, PSMD7, PSME3IP1, PSPC1, PSRC1, PTCD2, PTCHD4, PTGER4, PTGES3L-AARSD1, PTGR2, PTGS1, PTK7,
PTN, PTP4A1, PTP4A3, PTPDC1, PTPN1, PTPN13, PTPN20, PTPN23, PTPN3, PTPN5, PTPRA, PTPRC, PTPRE, PTPRK, PTPRM, PTPRN, PTPRN2, PTPRO, PTPRR, PTPRT, PTPRU, PTPRZ1, PTS, PTX3, PUDP,
PUS7L, PVALB, PWP2, PXMP4, PYCR2, PYCR3, PYURF, QARS1, QPRT, QRICH2, QRSL1, QSOX1, QSOX2, R3HCC1L, R3HDM1, RAB11B, RAB11FIP2, RAB11FIP3, RAB26, RAB28, RAB30, RAB32, RAB33B, RAB36, RAB39A,
RAB39B, RAB3IP, RAB43, RAB6A, RAB6B, RAB6C, RAB6D, RAB7B, RABEP1, RABGAP1L, RABGGTA, RABL2B, RACK1, RAD17, RAD51D, RAD54B, RAD9B, RADX, RAI1, RAI14, RALA, RALGAPA1, RALGAPA2, RALGDS, RALY,
RALYL, RAMAC, RAMACL, RANBP10, RANBP17, RANBP3, RANBP3L, RAP1GAP, RAP1GDS1, RAP2A, RAPGEF4, RAPGEF5, RAPGEFL1, RARB, RARG, RARS1, RASAL1, RASD1, RASEF, RASGEF1A, RASGEF1B, RASGRF1, RASGRF2, RASGRP1, RASGRP3,
RASL10B, RASSF1, RAVER1, RBBP4, RBBP7, RBFOX1, RBIS, RBM10, RBM14-RBM4, RBM15, RBM15B, RBM17, RBM20, RBM22, RBM23, RBM24, RBM28, RBM39, RBM41, RBM48, RBM4B, RBMS1, RBMS3, RBMX2, RBMXL1,
RBP1, RBPMS2, RCAN1, RCAN2, RCBTB2, RCC1, RCN1, RCOR3, RCSD1, RDH11, REEP1, REEP4, REG1B, RELB, RELL1, RELN, REPIN1, REPS1, RET, RETREG1, REXO2, RFC2, RFT1, RFTN2, RFX3,
RFX4, RFX5, RGCC, RGMA, RGN, RGPD3, RGPD4, RGPD5, RGPD6, RGPD8, RGS10, RGS14, RGS17, RGS2, RGS20, RGS3, RGS4, RGS5, RGS7, RGS7BP, RHBDL3, RHNO1, RHOBTB1, RHOBTB2, RHOQ,
RHOT2, RHPN1, RHPN2, RIC8A, RIGI, RIMBP2, RIMKLA, RIMS1, RIMS2, RIMS3, RIMS4, RIN3, RINT1, RIOK3, RIOX1, RIPK1, RIPK2, RIT1, RLIG1, RMC1, RMDN1, RMDN2, RMDN3, RMP64, RNASEH2B,
RND1, RNF103, RNF103-CHMP3, RNF112, RNF115, RNF121, RNF128, RNF130, RNF135, RNF14, RNF141, RNF144A, RNF144B, RNF146, RNF148, RNF152, RNF157, RNF166, RNF169, RNF175, RNF180, RNF182, RNF185, RNF2, RNF20,
RNF208, RNF214, RNF216, RNF228, RNF31, RNF39, RNF7, RNFT2, RNPEP, ROBO1, ROBO2, ROCK1, RP2, RPA1, RPAIN, RPAP1, RPAP3, RPE, RPGR, RPGRIP1L, RPH3A, RPL13A, RPL14, RPL29, RPL34,
RPL37, RPS10-NUDT3, RPS15A, RPS18, RPS19BP1, RPS21, RPS27, RPS27A, RPS6KA3, RPS6KA6, RPS6KC1, RPS7, RPS9, RPTOR, RPUSD3, RPUSD4, RRAGB, RRP15, RRP1B, RRP36, RRP8, RSC1A1, RSF1, RSL1D1, RSL24D1,
RSPH3, RSPO2, RSPO3, RTF1, RTF2, RTKN, RTL10, RTL8B, RTN1, RTN4IP1, RTN4RL2, RTTN, RUBCN, RUBCNL, RUFY1, RUFY3, RUNDC1, RUNDC3B, RUNX1T1, RUSC1, RUSC2, RWDD2A, RWDD4, RXRB, RXRG,
RXYLT1, RYBP, RYR1, RYR2, S1PR2, S1PR3, SAAL1, SACK1B, SAFB2, SALL1, SAMD1, SAMD15, SAMD3, SAMHD1, SANBR, SAP18, SART3, SAXO6, SBNO1, SBNO2, SCAF4, SCAMP5, SCAP, SCAPER, SCARA3,
SCARF1, SCCPDH, SCFD1, SCG3, SCG5, SCGN, SCIN, SCLT1, SCMH1, SCN1A, SCN3A, SCN3B, SCN4B, SCN8A, SCN9A, SCO1, SCOC, SCP2, SCPEP1, SCRG1, SCRN1, SCRN3, SCRT1, SCYL3, SDC2,
SDCBP, SDHAF2, SDHAF3, SDK1, SDK2, SDR42E1, SEC14L5, SEC22A, SEC24B, SEC61G, SEH1L, SEL1L3, SELENON, SEMA3B, SEMA3C, SEMA3D, SEMA3E, SEMA3G, SEMA4B, SEMA4D, SEMA4F, SEMA4G, SEMA5A, SEMA5B, SEMA6D,
SENP3-EIF4A1, SENP5, SENP6, SEPHS1, SEPSECS, SEPT5-GP1BB, SEPTIN11, SEPTIN3, SEPTIN5, SEPTIN7, SEPTIN9, SERAC1, SERINC2, SERPINA3, SERPINB6, SERPINE1, SERPINE2, SERPINI1, SERTAD1, SERTAD4, SERTM1, SETD1A, SETD6, SETDB2, SETMAR,
SEZ6, SEZ6L, SF3A1, SF3A3, SF3B6, SFMBT2, SFN, SFRP2, SFT2D1, SFXN1, SFXN3, SFXN4, SGCB, SGCZ, SGIP1, SGK3, SGMS2, SGSM2, SGSM3, SGTB, SH2B1, SH3BGRL2, SH3BP2, SH3BP5, SH3D19,
SH3GL2, SH3GL3, SH3KBP1, SH3RF3, SH3TC1, SH3TC2, SHANK1, SHANK3, SHC3, SHC4, SHE, SHH, SHISA9, SHLD3, SHMT2, SHOX2, SHQ1, SHROOM4, SHTN1, SIAE, SIAH2, SIDT1, SIGLEC9, SIK2, SIL1,
SIM2, SIRAL1, SIRPA, SKIC8, SLAIN2, SLC12A4, SLC12A5, SLC15A2, SLC15A4, SLC16A1, SLC16A12, SLC16A2, SLC16A3, SLC16A6, SLC16A9, SLC17A5, SLC17A7, SLC18B1, SLC1A1, SLC1A2, SLC1A3, SLC20A2, SLC22A15, SLC22A17, SLC22A23,
SLC22A5, SLC22A9, SLC23A2, SLC24A1, SLC24A3, SLC24A4, SLC25A1, SLC25A11, SLC25A13, SLC25A14, SLC25A15, SLC25A16, SLC25A18, SLC25A22, SLC25A24, SLC25A27, SLC25A29, SLC25A37, SLC25A38, SLC25A39, SLC25A4, SLC25A42, SLC25A43, SLC25A53, SLC25A6,
SLC26A2, SLC27A3, SLC29A2, SLC29A4, SLC2A1, SLC2A10, SLC2A11, SLC2A12, SLC2A3, SLC2A4RG, SLC2A8, SLC30A4, SLC30A9, SLC31A2, SLC32A1, SLC33A1, SLC35A3, SLC35B1, SLC35D1, SLC35D4, SLC35F2, SLC35F3, SLC35F6, SLC38A11, SLC38A4,
SLC38A5, SLC38A9, SLC39A1, SLC39A11, SLC40A1, SLC41A1, SLC41A3, SLC43A1, SLC44A5, SLC45A4, SLC46A3, SLC49A4, SLC4A10, SLC4A1AP, SLC4A4, SLC5A11, SLC5A6, SLC60A1, SLC66A2, SLC66A3, SLC6A13, SLC6A17, SLC71A2, SLC7A14, SLC7A2,
SLC7A5, SLC7A8, SLC8A2, SLC8A3, SLC9A2, SLC9A3, SLC9A6, SLC9A8, SLC9B2, SLC9D1, SLCO1A2, SLCO1C1, SLCO4A1, SLFN12, SLIT1, SLIT2, SLIT3, SLITRK3, SLITRK4, SLITRK5, SLTM, SLX4, SLX4IP, SMAD1, SMAD9,
SMARCA4, SMARCAL1, SMARCB1, SMARCC2, SMARCE1, SMC5, SMC6, SMCHD1, SMDT1, SMG6, SMG8, SMIM10L2A, SMIM10L3, SMIM14, SMIM26, SMIM48, SMOC1, SMOC2, SMPD3, SMPDL3A, SMS, SMYD4, SNAI2, SNAP91, SNAPC1,
SNF8, SNN, SNPH, SNRNP27, SNRNP48, SNRPC, SNRPE, SNRPN, SNTA1, SNTG1, SNUPN, SNURF, SNW1, SNX10, SNX11, SNX12, SNX14, SNX24, SNX29, SNX4, SNX7, SOD1, SORBS1, SORBS2, SORCS1,
SORD, SORT1, SOS2, SOWAHA, SOWAHB, SOX2, SOX21, SOX6, SOX7, SOX8, SP110, SP4, SP8, SPAG1, SPAG7, SPAG9, SPATA20, SPATA33, SPATS2, SPCS2, SPDL1, SPECC1, SPEF2, SPG7, SPHKAP,
SPICE1, SPIN1, SPMIP1, SPMIP4, SPNS1, SPOCK1, SPOCK2, SPOCK3, SPOUT1, SPPL2A, SPPL3, SPRTN, SPRY4, SPRYD7, SPSB1, SPTAN1, SPTB, SPTBN2, SPTSSB, SQLE, SQOR, SRBD1, SRD5A3, SREBF1, SREBF2,
SREK1IP1, SRF, SRFBP1, SRGAP2B, SRGAP3, SRM, SRP54, SRP68, SRP72, SRPK2, SRPX, SRR, SRRM1, SRRM4, SRSF12, SRSF3, SRSF5, SRSF8, SRXN1, SS18L1, SSH3, SSR3, SSRP1, SST, SSTR2,
ST18, ST3GAL5, ST6GAL1, ST6GAL2, ST6GALNAC2, ST6GALNAC3, ST6GALNAC5, ST6GALNAC6-1, ST8SIA2, ST8SIA3, ST8SIA6, STAB1, STAC2, STAG1, STAMBP, STAR, STARD3, STARD8, STAT3, STAT4, STBD1, STC1, STEAP4, STK17A, STK17B,
STK25, STK32B, STK33, STK38L, STMN4, STON1, STON1-GTF2A1L, STON2, STRADB, STRIP2, STRN, STX16-NPEPL1, STX18, STX2, STX3, STX5, STX7, STXBP1, STXBP3, STXBP5, STXBP6, STYK1, STYX, SUCLA2, SUCLG1,
SUDS3, SUGP2, SUGT1, SULF1, SULF2, SUMO1, SUPT20H, SUPT4H1, SUPT7L, SUPV3L1, SUSD1, SUV39H2, SV2B, SVEP1, SVIL, SVOP, SWAP70, SYCP2L, SYF2, SYN1, SYN2, SYN3, SYNE1, SYNE2, SYNE3,
SYNGR3, SYNJ2, SYNPO2, SYNPO2L, SYNPR, SYP, SYT13, SYT14, SYT16, SYT2, SYT7, SYT9, SZT2, TAB1, TAB3, TAC1, TACR1, TACR3, TADA1, TADA2B, TAF10, TAF11, TAF13, TAF15, TAF1L,
TAF5L, TAF9B, TAFA1, TAFA2, TAFA4, TAGLN3, TALDO1, TANGO6, TANK, TAOK3, TAPT1, TARBP1, TARS1, TARS2, TARS3, TASOR, TASP1, TAX1BP1, TAX1BP3, TBC1D10A, TBC1D12, TBC1D14, TBC1D15, TBC1D16, TBC1D19,
TBC1D23, TBC1D30, TBC1D31, TBC1D32, TBC1D4, TBC1D9, TBC1D9B, TBCE, TBCK, TBK1, TBL2, TBL3, TBX4, TBXAS1, TC2N, TCEAL4, TCEAL5, TCEAL7, TCEAL9, TCF12, TCF3, TCFL5, TCHP, TCOF1, TCP1,
TCP11L1, TCTA, TDP1, TDP2, TDRD1, TDRD3, TDRKH, TECPR2, TECRL, TEFM, TEK, TELO2, TENM1, TENM2, TENM3, TERF1, TESPA1, TET1, TEX10, TEX14, TEX30, TFAP2A, TFAP2C, TFCP2, TFDP2,
TFE3, TFEB, TFG, TFPI2, TGFA, TGFB1I1, TGFB3, TGFBI, TGFBR1, TGM3, TGS1, THADA, THAP10, THAP2, THAP7, THAP9, THBD, THBS2, THEMIS, THG1L, THNSL2, THOC1, THOC7, THRA, THRB,
THSD4, THSD7A, TIAL1, TIAM1, TICAM1, TICAM2, TIE1, TIFA, TIGD2, TIGD7, TIMELESS, TIMM10B, TIMM21, TIMM23B, TIMM9, TIMMDC1, TIMP3, TIMP4, TIPRL, TJAP1, TLCD4, TLCD4-RWDD3, TLCD5, TLE1, TLE4,
TLN2, TLNRD1, TLR2, TM4SF18, TM6SF1, TM9SF1, TM9SF2, TM9SF4, TMA16, TMBIM4, TMC6, TMCC1, TMCC3, TMCO6, TMED4, TMED7-TICAM2, TMEFF1, TMEFF2, TMEM106A, TMEM108, TMEM116, TMEM120A, TMEM120B, TMEM121B, TMEM127,
TMEM129, TMEM131, TMEM132B, TMEM134, TMEM144, TMEM14C, TMEM150C, TMEM161B, TMEM163, TMEM164, TMEM167A, TMEM169, TMEM176A, TMEM176B, TMEM178A, TMEM181, TMEM184C, TMEM187, TMEM200A, TMEM203, TMEM205, TMEM214, TMEM215, TMEM220, TMEM225B,
TMEM231, TMEM240, TMEM243, TMEM256-PLSCR3, TMEM259, TMEM263, TMEM267, TMEM268, TMEM271, TMEM273, TMEM35A, TMEM38A, TMEM38B, TMEM41B, TMEM43, TMEM47, TMEM50B, TMEM54, TMEM63A, TMEM63B, TMEM65, TMEM67, TMEM69, TMEM74B, TMEM87A,
TMEM87B, TMEM88, TMEM8B, TMEM97, TMOD1, TMOD2, TMSB10, TMT1A, TMTC1, TMTC2, TMTC3, TMTC4, TMUB1, TMX2-CTNND1, TNC, TNFAIP1, TNFAIP3, TNFRSF10A, TNFRSF11B, TNFRSF19, TNFRSF1B, TNFSF18, TNFSF4, TNIK, TNK2,
TNKS, TNKS2, TNNI3K, TNPO3, TNR, TNRC18, TNS1, TNS2, TOM1L1, TOMM5, TOMM70, TOP2B, TOPORS, TOR1A, TOR1AIP1, TOX, TOX2, TOX3, TOX4, TP53, TP53BP1, TP53BP2, TP53I3, TP53INP2, TPM2,
TPM4, TPST2, TPT1, TPTE, TRA2A, TRAF3, TRAF4, TRAF6, TRAF7, TRAIP, TRAK1, TRANK1, TRAPPC11, TRAPPC2, TRAPPC2B, TRAPPC2L, TRAPPC3, TRAPPC9, TRDMT1, TRHDE, TRIB2, TRIL, TRIM36, TRIM44, TRIM45,
TRIM56, TRIM59-IFT80, TRIM63, TRIM66, TRIM8, TRIP13, TRIP4, TRIP6, TRMT11, TRMT1L, TRMT2A, TRMT2B, TRMT5, TRMU, TRNAU1AP, TRNT1, TRPC4, TRPC4AP, TRPC5, TRPM2, TRPM3, TRUB2, TSC2, TSKU, TSLIG2,
TSNAX, TSPAN1, TSPAN12, TSPAN13, TSPAN15, TSPAN17, TSPAN18, TSPAN2, TSPAN4, TSPAN5, TSPOAP1, TSPYL4, TSR2, TST, TTBK1, TTBK2, TTC13, TTC21B, TTC27, TTC28, TTC39A, TTC39B, TTC39C, TTC7B, TTC9,
TTC9C, TTF2, TTLL11, TTLL4, TTLL7, TTN, TTPAL, TTYH2, TUB, TUBB2A, TUBB3, TUBB4A, TUBD1, TUBE1, TUBG2, TUBGCP5, TUBGCP6, TUG1, TVP23A, TWNK, TWSG1, TXLNB, TXNDC11, TXNDC15, TXNDC16,
TXNDC9, TXNL1, TYRO3, TYW1B, TYW5, UACA, UBA1, UBA2, UBA3, UBAC1, UBAC2, UBE2B, UBE2D4, UBE2E2, UBE2F, UBE2G2, UBE2L3, UBE2L6, UBE2O, UBE2Q2, UBE2QL1, UBE2T, UBE2V1, UBE2V2, UBE3A,
UBE3B, UBFD1, UBLCP1, UBP1, UBR1, UBR2, UBTD2, UBTF, UCK2, UCKL1, UCP2, UFSP2, UGGT1, UGP2, UHRF2, ULBP1, ULK1, UMPS, UNC119B, UNC13A, UNC13B, UNC13C, UNC45B, UNC5A, UNC5C,
UNC5D, UNC79, UNC80, UNC93B1, UNK, UNKL, UPF2, UPF3B, UPP2, UPRT, UQCC1, UQCR10, UQCRB, UQCRC2, URB2, UROS, USH2A, USO1, USP11, USP15, USP16, USP24, USP28, USP3, USP35,
USP36, USP4, USP42, USP44, USP45, USP48, USP49, USP53, USP54, USP6NL, USP9Y, UTP14A, UTP14C, UTP15, UTP25, UVRAG, UXS1, VAMP1, VAMP4, VANGL2, VARS1, VASN, VASP, VAT1L, VCAM1,
VCAN, VCPKMT, VDAC1, VDAC3, VEGFC, VGF, VIPAS39, VIPR1, VKORC1, VLDLR, VPS11, VPS13A, VPS13B, VPS16, VPS28, VPS33B, VPS35L, VPS37C, VPS37D, VPS45, VPS4A, VPS50, VPS53, VPS72, VPS8,
VSNL1, VSTM2A, VSTM2L, VSTM4, VTA1, VWA5A, VWA8, VWC2L, VWCE, VWDE, VWF, VXN, WAPL, WARS2, WASF3, WASHC4, WDFY1, WDHD1, WDR11, WDR17, WDR25, WDR27, WDR31, WDR35, WDR36,
WDR37, WDR41, WDR43, WDR45, WDR54, WDR59, WDR6, WDR64, WDR7, WDR75, WDR76, WDR81, WDR89, WDSUB1, WDTC1, WIPF1, WLS, WNK2, WNT10B, WNT2, WNT5A, WNT9A, WSB2, WT1, WWC3,
WWOX, WWP1, WWTR1, XAB2, XIRP1, XK, XKR4, XKR6, XPA, XPC, XPNPEP1, XPOT, XPR1, XRCC4, XRCC6, XYLT1, YAF2, YBX1, YBX2, YEATS4, YIPF2, YPEL1, YPEL4, YPEL5, YRDC,
YTHDC1, ZBED4, ZBED8, ZBED8L, ZBTB1, ZBTB16, ZBTB24, ZBTB26, ZBTB41, ZBTB43, ZBTB49, ZBTB7C, ZBTB8A, ZBTB8B, ZBTB9, ZC2HC1A, ZC3H11A, ZC3H11B, ZC3H15, ZC3H18, ZC3H6, ZC3H7B, ZC3H8, ZC3HC1, ZCCHC10,
ZCCHC12, ZCCHC4, ZDHHC13, ZDHHC14, ZDHHC2, ZDHHC21, ZDHHC22, ZDHHC23, ZDHHC4, ZDHHC8, ZEB2, ZFAND2A, ZFAND3, ZFAND4, ZFAND6, ZFC3H1, ZFHX2, ZFP2, ZFP3, ZFP91-CNTF, ZFPM1, ZFTA, ZFY, ZFYVE27, ZG16B,
ZHX1-C8orf76, ZHX2, ZHX3, ZKSCAN2, ZMAT1, ZMAT2, ZMYM4, ZMYM5, ZMYM6, ZNF106, ZNF132, ZNF143, ZNF17, ZNF175, ZNF177, ZNF181, ZNF182, ZNF185, ZNF200, ZNF211, ZNF212, ZNF230, ZNF234, ZNF236, ZNF248,
ZNF25, ZNF256, ZNF260, ZNF263, ZNF266, ZNF277, ZNF280D, ZNF282, ZNF300, ZNF304, ZNF324B, ZNF326, ZNF331, ZNF334, ZNF34, ZNF341, ZNF343, ZNF346, ZNF35, ZNF350, ZNF354A, ZNF362, ZNF365, ZNF366, ZNF382,
ZNF385B, ZNF385D, ZNF410, ZNF415, ZNF43, ZNF433, ZNF436, ZNF438, ZNF440, ZNF443, ZNF449, ZNF48, ZNF492, ZNF493, ZNF510, ZNF512, ZNF514, ZNF527, ZNF528, ZNF534, ZNF543, ZNF554, ZNF559-ZNF177, ZNF560, ZNF565,
ZNF566, ZNF568, ZNF569, ZNF570, ZNF573, ZNF581, ZNF583, ZNF587, ZNF592, ZNF605, ZNF607, ZNF608, ZNF611, ZNF613, ZNF616, ZNF622, ZNF624, ZNF625, ZNF626, ZNF641, ZNF649, ZNF670, ZNF681, ZNF687, ZNF697,
ZNF699, ZNF700, ZNF704, ZNF737, ZNF738, ZNF740, ZNF76, ZNF770, ZNF773, ZNF774, ZNF778, ZNF780A, ZNF786, ZNF793, ZNF8, ZNF814, ZNF816-ZNF321P, ZNF839, ZNF84, ZNF844, ZNF860, ZNF865, ZNF875, ZNF880, ZNF883,
ZNF888, ZNRF2, ZPR1, ZRANB2, ZSCAN2, ZSCAN20, ZSCAN21, ZSCAN22, ZSCAN29, ZSWIM8, ZXDB, ZYG11B, ZYX, ZZZ3

Targets supported by HITS-CLIP, Luciferase Reporter Assay (1):
- DNMT1 (DNA methyltransferase 1)

Targets supported by HITS-CLIP, Luciferase Reporter Assay, PAR-CLIP (2):
- HIPK1 (homeodomain interacting protein kinase 1)
- SOCS1 (suppressor of cytokine signaling 1)

Targets supported by HITS-CLIP, Luciferase Reporter Assay, PAR-CLIP, Western Blot, qPCR (1):
- ABCA1 (ATP binding cassette subfamily A member 1)

Targets supported by HITS-CLIP, Luciferase Reporter Assay, PAR-CLIP, qCLASH (1):
- MYCN (MYCN proto-oncogene, bHLH transcription factor)

Targets supported by HITS-CLIP, PAR-CLIP (3093):
AAAS, AAGAB, AAK1, ABCB7, ABCC3, ABCC4, ABCE1, ABCF1, ABCG1, ABHD10, ABHD13, ABHD14B, ABHD18, ABHD2, ABHD4, ABHD8, ABL1, ABL2, ABR, ABRAXAS2, ACACA, ACADSB, ACBD3, ACD, ACLY,
ACSL1, ACSL3, ACSL4, ACTB, ACTR10, ACTR2, ACTR3, ACVR1, ACVR1B, ACVR1C, ACVR2A, ADAM10, ADAM11, ADAM22, ADAR, ADCK2, ADCY6, ADCY9, ADD3, ADGRA3, ADGRE5, ADGRG1, ADGRG6, ADGRL2, ADH5,
ADI1, ADIPOR1, ADIPOR2, ADNP, ADORA1, ADORA2B, ADRB1, ADRB2, ADRM1, ADSL, AFF1, AFF4, AFTPH, AGAP3, AGGF1, AGL, AGO1, AGO2, AGO3, AGPAT3, AGRN, AHCTF1, AHCY, AHCYL1, AHDC1,
AHNAK, AIMP1, AJAP1, AJUBA, AKAP10, AKAP11, AKAP13, AKAP5, AKAP9, AKT2, AKT3, ALAD, ALDH18A1, ALDH1A3, ALG13, ALG8, ALKBH1, ALYREF, AMBRA1, AMD1, AMOTL1, AMOTL2, ANAPC16, ANGEL1, ANGEL2,
ANGPT1, ANKFY1, ANKIB1, ANKLE2, ANKRD11, ANKRD12, ANKRD13A, ANKRD17, ANKRD33B, ANKRD40, ANKRD44, ANKRD49, ANKRD50, ANKRD52, ANO6, ANP32E, ANTXR1, ANTXR2, ANXA1, ANXA2, ANXA7, AP1B1, AP1G1, AP1S2, AP2M1,
AP2S1, AP3B1, AP3M1, AP3S2, AP4E1, APAF1, APEH, APLP1, APLP2, APOL6, APP, APPL1, ARAF, ARAP2, ARCN1, ARF3, ARF4, ARF6, ARFGAP1, ARFGEF1, ARFGEF3, ARFIP1, ARHGAP1, ARHGAP12, ARHGAP19,
ARHGAP21, ARHGAP23, ARHGAP29, ARHGAP35, ARHGAP5, ARHGEF10, ARHGEF12, ARHGEF3, ARID1A, ARID1B, ARIH2, ARK2N, ARL1, ARL13B, ARL2, ARL4A, ARL5B, ARL6IP5, ARL8B, ARLN, ARMC1, ARMC8, ARRDC2, ARRDC3, ASAP1,
ASB6, ASB7, ASCC3, ASF1B, ASH1L, ASNS, ASPM, ASTE1, ATAD2B, ATAD3A, ATE1, ATF1, ATF2, ATF7IP, ATG101, ATG12, ATG16L1, ATG4D, ATG5, ATG9A, ATIC, ATL2, ATM, ATMIN, ATN1,
ATOSB, ATP11B, ATP11C, ATP13A1, ATP13A2, ATP2B1, ATP5F1A, ATP5MC3, ATP6V0D1, ATP6V1A, ATP6V1C1, ATP6V1G1, ATPAF1, ATPSCKMT, ATR, ATRAID, ATRN, ATRX, ATXN1, ATXN10, ATXN2L, ATXN3, ATXN7L1, ATXN7L3, AUH,
AUP1, AURKB, AUTS2, B3GALNT2, B3GALT5, B3GNT2, B4GALNT1, B4GALT1, B4GALT2, B4GALT5, B4GALT6, BABAM2, BACH2, BAG1, BAG5, BAG6, BAHD1, BAIAP2L1, BANF1, BAZ1B, BAZ2A, BBC3, BBS10, BBS2, BBX,
BCAT1, BCL2L2, BCL7A, BCL7B, BCL9L, BCLAF1, BDH1, BDKRB2, BFAR, BHLHE41, BICD1, BICRA, BICRAL, BIRC6, BLOC1S2, BLOC1S6, BLTP1, BLTP2, BMAL2, BMF, BMI1, BMP2, BMP2K, BMPR1A, BMPR2,
BNC2, BNIP2, BNIP3, BORA, BPNT2, BRAF, BRD1, BRD2, BRD4, BRI3BP, BRIP1, BRIX1, BRK1, BROX, BRPF3, BRWD1, BTAF1, BTBD10, BTBD7, BTBD9, BTF3, BTF3L4, BTG1, BTG2, BUB1,
BUB1B, BUB3, BZW1, C11orf24, C11orf96, C1orf198, C1QBP, C21orf91, C2CD5, C2orf68, C3orf70, C4orf46, C5orf15, C5orf24, C6orf136, C6orf47, C6orf89, C7orf25, C8orf76, CAB39, CABIN1, CACNA1B, CACTIN, CACYBP, CADM2,
CADM4, CADPS, CALR, CALU, CAMK2N1, CAMKK2, CAMLG, CAMSAP1, CAMTA2, CANX, CAPN1, CAPN2, CAPN7, CAPNS1, CAPRIN1, CAPRIN2, CAPZA1, CARHSP1, CARMIL1, CASC3, CASP3, CASTOR2, CASZ1, CAV1, CBFA2T2,
CBFA2T3, CBL, CBLL1, CBR1, CBR4, CBX3, CBX5, CBY1, CCAR1, CCAR2, CCDC117, CCDC142, CCDC174, CCDC25, CCDC50, CCDC6, CCDC71L, CCDC86, CCDC93, CCN2, CCNB2, CCND2, CCND3, CCNDBP1, CCNE1,
CCNI, CCNJ, CCNK, CCNQ, CCNY, CCP110, CCSAP, CCT5, CCT6A, CCT8, CD109, CD200R1, CD2BP2, CD44, CD47, CD55, CD59, CD99L2, CDADC1, CDC123, CDC20, CDC27, CDC42, CDC42BPA, CDC42BPB,
CDC42EP2, CDC42SE1, CDC50A, CDC5L, CDC73, CDCA2, CDCA3, CDCA4, CDCA7, CDCA8, CDH1, CDH7, CDK12, CDK14, CDK17, CDK18, CDK19, CDK2AP1, CDK5R1, CDK6, CDKAL1, CDS1, CDS2, CDV3, CDYL,
CEBPB, CELF1, CELF2, CELSR2, CEMIP2, CENPF, CENPI, CENPL, CENPN, CENPW, CEP120, CEP135, CEP192, CEP295, CEP41, CEP43, CEP55, CERCAM, CERK, CERS6, CFH, CFL2, CHAC1, CHD1, CHD2,
CHD4, CHD5, CHD6, CHD7, CHD9, CHEK2, CHERP, CHIC1, CHM, CHML, CHMP1B, CHMP3, CHP1, CHST3, CHSY1, CHTF18, CIAO2A, CILK1, CINP, CIP2A, CISD2, CIT, CITED2, CIZ1, CKAP2,
CKAP5, CLASP2, CLCN3, CLDND1, CLEC2D, CLK2, CLOCK, CLSTN1, CLSTN3, CLTA, CLUH, CMBL, CMC2, CMIP, CMTM6, CMTR2, CMYA5, CNBP, CNDP2, CNIH1, CNIH4, CNNM2, CNOT1, CNOT11, CNOT12,
CNOT4, CNOT6L, CNOT7, CNOT8, CNOT9, CNPY3, CNST, CNTFR, COASY, COBLL1, COG1, COG3, COL19A1, COL4A1, COL4A5, COL9A3, COLEC12, COPA, COPB2, COPS4, COPS7B, COPZ1, COQ10B, COQ5, CORO1C,
COX10, COX11, COX6B1, COX6C, COX8A, CPA4, CPEB2, CPEB3, CPEB4, CPNE1, CPNE2, CPNE3, CPNE8, CPOX, CPSF2, CPSF6, CPSF7, CPT1A, CRAMP1, CRBN, CREB1, CREB3L2, CREB5, CREBBP, CREBL2,
CREBRF, CROT, CRTC3, CRY1, CRYBG1, CRYBG3, CS, CSF1, CSF3, CSK, CSMD1, CSNK1A1, CSNK1D, CSNK1E, CSNK1G1, CSNK1G3, CSNK2A1, CSNK2B, CSPP1, CSRNP3, CSTB, CSTF1, CTBP2, CTCF, CTDP1,
CTDSP2, CTDSPL2, CTNNA1, CTNNB1, CTR9, CTSL, CUL5, CUX1, CWC22, CXCL8, CXCR4, CXXC4, CYB561, CYB5B, CYB5R4, CYBRD1, CYFIP2, CYLD, CYP2R1, DAAM1, DAG1, DARS1, DAZAP1, DAZAP2, DBN1,
DCAF1, DCAF10, DCAF5, DCAF6, DCAF8, DCAKD, DCC, DCK, DCP2, DCTD, DCTN1, DCTN4, DCUN1D1, DCUN1D3, DCUN1D4, DCUN1D5, DDA1, DDHD2, DDI2, DDR1, DDX1, DDX10, DDX17, DDX21, DDX23,
DDX24, DDX39B, DDX3X, DDX3Y, DDX42, DDX46, DDX5, DDX50, DDX51, DDX52, DDX60L, DEGS1, DENND2D, DENND4C, DEPDC5, DFFA, DGCR2, DGKE, DHTKD1, DHX15, DHX29, DHX33, DHX36, DHX8, DHX9,
DIAPH2, DIDO1, DIP2B, DIPK1B, DISP2, DIXDC1, DKK1, DLG4, DLG5, DMD, DMXL2, DNA2, DNAH7, DNAJA1, DNAJA4, DNAJB1, DNAJB11, DNAJB6, DNAJB9, DNAJC1, DNAJC11, DNAJC13, DNAJC14, DNAJC21, DNAJC3,
DNAJC5, DNAJC6, DNAL1, DNM1L, DNM2, DNM3, DNMT3A, DNPEP, DNTTIP2, DOCK10, DOCK4, DOCK5, DOCK9, DOLK, DOLPP1, DOP1A, DOT1L, DPAGT1, DPP8, DPP9, DPY19L3, DPYSL2, DPYSL3, DROSHA, DSC2,
DSEL, DSG2, DSN1, DSP, DST, DTD2, DTL, DTNA, DTWD1, DTX2, DUSP1, DUSP11, DUSP12, DUSP16, DUSP19, DUSP3, DUSP6, DUSP8, DUT, DYNC1H1, DYNC1LI1, DYNC1LI2, DYNLL2, DYRK1A, DYRK2,
E2F3, E2F4, E2F6, EAPP, EBF1, ECD, ECHDC1, ECHS1, ECPAS, EDARADD, EDIL3, EDN1, EDRF1, EEA1, EED, EEF1A2, EEF1G, EEF2, EEF2K, EEF2KMT, EEIG1, EFCAB14, EFHD2, EFL1, EFNB2,
EFR3A, EGFR, EGR1, EIF1, EIF1AD, EIF1AX, EIF2A, EIF2AK1, EIF2AK3, EIF2S1, EIF3E, EIF3F, EIF3K, EIF3L, EIF3M, EIF4E2, EIF4E3, EIF4G1, EIF5, ELAPOR1, ELAVL1, ELF1, ELF4, ELK3, ELK4,
ELL, ELMO1, ELMOD2, ELOA, ELOVL4, ELOVL5, ELOVL6, ELOVL7, ELP4, EMC2, EMC7, EME1, EMG1, EMSY, ENAH, ENC1, ENO2, ENPP4, ENPP5, ENSG00000241489, ENSG00000254692, ENSG00000260272, ENSG00000270299, ENSG00000286235, ENSG00000286268,
ENTPD1, ENTPD5, ENTREP3, EOGT, EP300, EPB41L4A, EPB41L5, EPC1, EPC2, EPCAM, EPDR1, EPG5, EPHA7, EPHB4, EPHX1, EPM2AIP1, EPRS1, EPS15, EPS8, ERBB3, ERC1, ERCC6, ERCC6L2, ERGIC2, ERLIN2,
ERP44, ESD, ESR1, ESRP2, ETNK1, ETV1, ETV3, ETV5, EVI5, EVI5L, EWSR1, EXOC5, EXOSC10, EXOSC2, EXOSC6, EXTL2, EYA3, F11R, FAM107B, FAM111A, FAM117B, FAM120A, FAM120B, FAM135A, FAM13B,
FAM162A, FAM168A, FAM168B, FAM193A, FAM20B, FAM216A, FAM217B, FAM222B, FAM43A, FAM8A1, FANCA, FANCF, FAR1, FARP1, FARSB, FASTKD4, FASTKD5, FAT1, FAT3, FBL, FBN1, FBRSL1, FBXL16, FBXL17, FBXL20,
FBXL4, FBXO10, FBXO21, FBXO3, FBXO30, FBXO32, FBXO41, FBXO45, FBXO48, FBXO5, FBXO7, FBXO8, FBXW11, FBXW2, FCF1, FCHSD2, FDFT1, FECH, FEM1A, FEN1, FERMT2, FGD4, FGF18, FGFR1OP2, FHDC1,
FHIP1A, FHIP1B, FHIP2A, FHIP2B, FIG4, FIGNL1, FITM2, FKBP15, FKBP4, FKBP9, FLCN, FLII, FLNC, FLOT1, FLOT2, FLRT2, FMN1, FMNL2, FMR1, FN3KRP, FNBP1, FNBP1L, FNBP4, FNDC3A, FNDC3B,
FNIP1, FNIP2, FNTB, FOXF2, FOXJ3, FOXK1, FOXK2, FOXN2, FOXN3, FOXO3, FOXP1, FOXP2, FRMD6, FRS2, FRY, FRYL, FRZB, FSBP, FTL, FURIN, FUS, FXR1, FYCO1, FYRD1, FZD1,
FZD3, FZD4, G0S2, G3BP1, G3BP2, G6PC3, GAB1, GABARAP, GABPB1, GADD45A, GALNT1, GALNT13, GALNT2, GALNT7, GAN, GANAB, GAR1, GAREM1, GARS1, GART, GAS7, GATAD1, GATAD2B, GBF1, GCC2,
GCNT4, GDAP2, GDE1, GDF15, GDI1, GET4, GGA1, GID4, GID8, GIGYF1, GINM1, GINS1, GIPC1, GIT2, GJA1, GK5, GLCCI1, GLE1, GLG1, GLI2, GLIS2, GLIS3, GLRA3, GLT8D1, GMEB2,
GMFB, GMPR, GMPS, GNAI2, GNAQ, GNB1, GNG12, GNL2, GNL3L, GNPNAT1, GNPTAB, GNS, GOLGA1, GOLGA3, GOLGA4, GOLGA5, GOLGA8A, GOLM1, GOLM2, GOLPH3, GOLT1B, GON4L, GORASP2, GPAT4, GPATCH2L,
GPATCH8, GPBP1, GPC4, GPCPD1, GPD2, GPHN, GPN2, GPN3, GPR107, GPR137B, GPR160, GPR27, GPR37, GPRC5A, GPRC5B, GPRIN3, GRAMD1B, GRB10, GRB7, GRK3, GSK3A, GSK3B, GSPT2, GTF2B, GTF2H3,
GTF3A, GTF3C1, GTF3C3, GTF3C4, GTPBP1, GTPBP4, GUCY1A1, GUCY1B1, H1-10, H2AC6, H2AZ2, H2BC5, H4C14, H4C15, HACD2, HACE1, HADHA, HADHB, HAPSTR1, HARS1, HAT1, HBP1, HCCS, HDAC4, HDAC7,
HDAC9, HDIP1, HDLBP, HEATR1, HEBP2, HELLS, HELZ, HERC4, HES1, HHEX, HIBCH, HIC2, HINT3, HIP1, HIPK3, HIRA, HIVEP1, HIVEP2, HJURP, HK1, HLA-DPA1, HLA-E, HLCS, HLTF, HM13,
HMBOX1, HMGB1, HMGCS1, HMGN4, HMGXB4, HNRNPA3, HNRNPDL, HNRNPH1, HNRNPH2, HNRNPK, HNRNPL, HNRNPM, HNRNPUL2, HOOK1, HOOK3, HPCAL1, HPS3, HPS6, HS6ST2, HSD17B11, HSD17B12, HSDL1, HSP90AA1, HSPA14, HSPA2,
HSPA4, HSPA4L, HSPD1, HSPH1, HUWE1, IARS1, IBTK, ICE1, ICMT, ID2, ID3, ID4, IDE, IDH1, IDH2, IER2, IER3IP1, IER5, IER5L, IFI16, IFIT2, IFT57, IGF1, IGF1R, IGF2BP1
